# Brl-44408

Organism: Homo sapiens
Source: DSigDB
Evidence: PubChem bioassay activity

Targets (2):
- GNAI1 (G protein subunit alpha i1)
- RGS12 (regulator of G protein signaling 12)
